Organism: Bos taurus
Source: Gene Ontology annotations
Aspect: molecular function
Evidence codes: IEA electronic annotation

Genes annotated directly (1):
- ZNG1 (Zn regulated GTPase metalloprotein activator 1): enables, IEA

GO term: zinc chaperone activity
Binding to and delivering zinc ions to a target protein.
Identifier: GO:0140827
Synonyms: zinc carrier activity
Parent terms: is a metallochaperone activity
